Organism: Homo sapiens
Source: Comparative Toxicogenomics Database

Marker or mechanism genes (10):
- CDC42 (cell division cycle 42): PMID 24747643
- TSHR (thyroid stimulating hormone receptor): PMID 19131502
- GNRHR (gonadotropin releasing hormone receptor): PMID 19131502
- PRKACA (protein kinase cAMP-activated catalytic subunit alpha): PMID 24747643
- CTNNB1 (catenin beta 1): PMID 24747643
- TP53 (tumor protein p53): PMID 24747643
- PTGS2 (prostaglandin-endoperoxide synthase 2): PMID 15492235
- CDKN2A (cyclin dependent kinase inhibitor 2A): PMID 24747643
- RB1 (RB transcriptional corepressor 1): PMID 24747643
- GNAS (GNAS complex locus): PMID 24747643

Therapeutic target genes (1):
- GNRH1 (gonadotropin releasing hormone 1): PMID 19261682

Disease: Adrenal Gland Neoplasms
Identifier: MESH:D000310
